CD105+ Endothelial
Homo sapiens, Enrichr library Human Gene Atlas

Set type: genes expressed above or below average in a tissue or tissue sample
Resource: http://biogps.org/downloads/

Genes (369):
GFUS, METTL13, LPCAT3, RAD51, DDX52, CXCL12, ZSCAN21, RFK, MICU2, COPS2, NUP37, GATA1, HEBP1, EIF2S1, LIG1, EXOSC3, COPS3, CTSE, MYL4, SLC25A15, ADISSP, NSD2, ARL9, ANK1, SNRPC,
PNN, ADD2, RPA3, SRI, ORC2, TIMELESS, DLGAP5, CDAN1, POLD3, EXOSC8, DNAJC9, CCDC59, HBB, FKBP4, LRR1, GINS1, GAS2L1, PSMG1, SLC29A1, RTN4IP1, CKS2, FARS2, ATP5IF1, VCAM1, KPNA1,
EIF3A, DDX19A, OR52M1, MRPS31, PARPBP, PSMG3, MPHOSPH10, PSMD12, FLJ34077, CDH1, METAP2, VARS1, NARF, TTK, SNW1, CEP57, INF2, UBN1, LSM5, HDDC3, SMC2, PKLR, DEPDC1, TROAP, RCL1,
DTYMK, LRBA, TFIP11, HPS4, GALNT6, UBAP2, CENPF, NOP14, ZNRD2, LSM3, ARMC1, TWNK, GCOM1, FAM114A2, KLF1, PRC1, WIPI2, ZNF256, TCF12, HBS1L, UROS, VRK1, LMO2, ALYREF, DLEU1,
GOLPH3L, BRAP, FUT1, MCM9, ESM1, NUP54, TYW2, NPRL3, MYCBP, PUS1, CSTF2T, NSMCE2, CEP135, ATG3, GYPB, HAUS3, NR2C2AP, FLAD1, GUCD1, LDB1, LAGE3, PES1, TIMM10, AURKA, NAA50,
CDK2, APOL4, POLA1, MRPL37, LTBP1, REPS2, REXO2, ESCO2, POLE3, NUP58, CAPRIN2, CHCHD3, OGFOD3, PLK4, CSE1L, NDC80, MIS18A, CDC7, AEN, HNRNPD, ZNF343, JPT2, KRR1, NBAS, SLBP,
RRM2, CHID1, MTERF3, RFWD3, GEMIN2, SMC3, DTL, PRPS1, LOC646808, PCLAF, TPRKB, SMC4, KCNH2, CLUH, EIF5B, THOC7, HSPA14, LOC130502, PDPR, ORC4, HNRNPAB, CCNE1, ATAD5, PANK2, WDHD1,
KLHL18, DUT, CAST, SNX5, CDC27, CDK1, FXN, MCAM, COQ2, CENPU, PPP2R1B, BRF2, TXNDC9, BLVRA, DKFZP564A043, ATP7B, KHSRP, UBFD1, SSX2IP, TIMM21, MFHAS1, LXN, TMEM14B, COASY, PRKAB1,
MGAT3, MRPS28, TFRC, CDT1, RALBP1, PDS5A, EPOR, RAD9A, ATG2A, SLC38A6, PPIP5K2, SHCBP1, ZNF696, ECI2, PAK1IP1, ASAP1, AGFG2, CACYBP, SLC31A1, CDCA4, PLPP4, MTR, PPIL4, PUS7, VANGL1,
AGO2, KGD4, ACSS1, ING2, DHX29, DDIAS, LEPR, PHF6, TGS1, HPF1, LCMT2, FEN1, MINPP1, DKC1, E2F8, MRPL35, PIGQ, TPGS2, TESC, BCCIP, PARVB, CHAC2, CENPN, SUZ12, ADAMTS3,
BIVM, SACK1D, NFS1, PLA2G12A, NAA15, SAMM50, PCCB, GTF2F1, NUP133, SART3, CD5L, TXN2, WRN, EIF3J, THOC3, TAF5, BLVRB, METTL1, AMMECR1, TAF9, THG1L, ANP32A, MBOAT2, MED8, YEATS4,
BMP2K, RFC3, RIOK1, CENPK, TLCD4, ARMC8, RRM1, VBP1, C1orf174, RFC5, MAP2K2, MCM2, SYNGR1, EPHB4, UTP25, RRP15, VDAC3, MRPL20, RIF1, CKAP2, SPEN, AUNIP, GCN1, CCNB2, FANCI,
KIF4A, NMNAT3, STRA13, PRDX2, RSRC1, PIN4, DNAAF5, UCHL5, ENOSF1, GAR1, CIP2A, UBAP2L, AKR1C3, UTP14C, NCAPG, HMOX1, PPRC1, MRPS18B, GTPBP1, RACGAP1, RIPOR1, CD36, NUFIP1, SIGMAR1, NOL7,
KIF18B, RAD17, TOP2A, RECQL4, MAGOHB, FKBPL, ERI2, MGC14859, ATAD3A, TTLL12, DHFR, DNAJC11, GMNN, MCM10, GCLM, DCUN1D5, CCNF, TUBGCP3, POLE2, CWC27, ARHGAP19, MLH1, RNASEH2B, RPF2, WDR3,
FBH1, ORC6, NUP43, TEDC1, CCT6A, LRRCC1, BLM, RFC4, UMPS, PPA2, WEE1, OBI1, HCFC1, ARV1, RPP30, BCL2, ORC1, EBNA1BP2, MTFR2
